# kinetochore adaptor activity

Organism: Mus musculus
Source: Gene Ontology annotations
Aspect: molecular function
Evidence codes: IBA biological aspect of ancestor; IEA electronic annotation; ISO sequence orthology; ISS sequence or structural similarity

The binding activity of a protein that brings the kinetochore and another molecule into contact, permitting those molecules to function in a coordinated way.

Genes annotated directly (3):
- Ndc80 (NDC80 kinetochore complex component): enables, ISS; IEA; ISO
- Mad1l1 (MAD1 mitotic arrest deficient 1-like 1): enables, IBA
- Zw10 (zw10 kinetochore protein): enables, IBA

Identifier: GO:0140483
Parent terms: is a protein-macromolecule adaptor activity
